Organism: Mus musculus
Source: MSigDB 2026.2.Mm, Mammalian Phenotype Ontology

Members (63):
- Lhb (luteinizing hormone beta)
- Itpr1 (inositol 1,4,5-trisphosphate receptor 1)
- Kctd13 (potassium channel tetramerisation domain containing 13)
- Lhcgr (luteinizing hormone/choriogonadotropin receptor)
- Tdrd12 (tudor domain containing 12)
- Fshr (follicle stimulating hormone receptor)
- Ggnbp2 (gametogenetin binding protein 2)
- Atat1 (alpha tubulin acetyltransferase 1)
- Bmyc (brain expressed myelocytomatosis oncogene)
- Gal3st1 (galactose-3-O-sulfotransferase 1)
- Hmga2 (high mobility group AT-hook 2)
- Kit (Kit proto-oncogene receptor tyrosine kinase)
- Ccdc157 (coiled-coil domain containing 157)
- Rxfp1 (relaxin/insulin-like family peptide receptor 1)
- Kiss1r (KISS1 receptor)
- Fancl (Fanconi anemia, complementation group L)
- Adgrg2 (adhesion G protein-coupled receptor G2)
- Cip2a (cell proliferation regulating inhibitor of protein phosphatase 2A)
- Fbrsl1 (fibrosin-like 1)
- Parl (presenilin associated, rhomboid-like)
- Hsf2 (heat shock factor 2)
- Zmym3 (zinc finger, MYM-type 3)
- Pax8 (paired box 8)
- Aff4 (AF4/FMR2 family, member 4)
- Fyn (Fyn proto-oncogene, Src family tyrosine kinase)
- Mvk (mevalonate kinase)
- Lgr4 (leucine-rich repeat-containing G protein-coupled receptor 4)
- Pck2 (phosphoenolpyruvate carboxykinase 2 (mitochondrial))
- Actl7b (actin-like 7b)
- Krt1 (keratin 1)
- Sox30 (SRY (sex determining region Y)-box 30)
- Nr5a2 (nuclear receptor subfamily 5, group A, member 2)
- Ghr (growth hormone receptor)
- Syce2 (synaptonemal complex central element protein 2)
- Psap (prosaposin)
- Sult1e1 (sulfotransferase family 1E, member 1)
- Map7 (microtubule-associated protein 7)
- 1700102P08Rik (RIKEN cDNA 1700102P08 gene)
- Mlx (MAX-like protein X)
- Cst8 (cystatin 8 (cystatin-related epididymal spermatogenic))
- Upk1a (uroplakin 1A)
- Qrich2 (glutamine rich 2)
- Ube2j2 (ubiquitin-conjugating enzyme E2J 2)
- Cfap91 (cilia and flagella associated protein 91)
- Mark2 (MAP/microtubule affinity regulating kinase 2)
- Hmga1 (high mobility group AT-hook 1)
- Baz2a (bromodomain adjacent to zinc finger domain, 2A)
- Ar (androgen receptor)
- Rln1 (relaxin 1)
- Ahr (aryl-hydrocarbon receptor)
- Gnrhr (gonadotropin releasing hormone receptor)
- Ggt1 (gamma-glutamyltransferase 1)
- Fgf9 (fibroblast growth factor 9)
- Adipor2 (adiponectin receptor 2)
- Nhlh2 (nescient helix loop helix 2)
- Psma8 (proteasome subunit alpha 8)
- Cul4a (cullin 4A)
- Nfe2l2 (nuclear factor, erythroid derived 2, like 2)
- Dbndd2 (dysbindin domain containing 2)
- Hsd17b3 (hydroxysteroid (17-beta) dehydrogenase 3)
- Gt(ROSA)26Sor (gene trap ROSA 26, Philippe Soriano)
- Eno4 (enolase 4)
- Fkbp4 (FK506 binding protein 4)

Set: MP_SMALL_EPIDIDYMIS
decrease in the average size of the elongated structure connected to the posterior surface of the testis that transports, stores, and matures spermatozoa between testis and vas deferens
Exact source: MP:0004930
